# intracellular membrane-bounded organelle

Organism: Drosophila melanogaster
Source: Gene Ontology annotations
Aspect: cellular component
Further genes annotated only to more specific terms: 6047
Evidence codes: ISS sequence or structural similarity

Organized structure of distinctive morphology and function, bounded by a single or double lipid bilayer membrane and occurring within the cell. Includes the nucleus, mitochondria, plastids, vacuoles, and vesicles. Excludes the plasma membrane.

Genes annotated directly (1):
- chico (chico): located in, ISS

Identifier: GO:0043231
Synonyms: intracellular membrane-enclosed organelle
Parent terms: is a membrane-bounded organelle; is a intracellular organelle
Child terms with annotated genes: nucleus (3487); mitochondrion (1146); vacuole (260); endoplasmic reticulum (794); endoplasmic reticulum-Golgi intermediate compartment (29); Golgi apparatus (453); cis-Golgi network (17); mitochondrial derivative (27); microbody (124); subsynaptic reticulum (12); intracellular vesicle (530); omegasome (3)
